Organism: Homo sapiens
Source: miEAA, NPInter precursor

microRNAs (2):
hsa-mir-122, hsa-mir-194-2

microRNA set: AC098820.3
